striated muscle cell development (GO:0055002)
Caenorhabditis elegans, WormEnrichr library GO Biological Process AutoRIF Predicted zscore

Set type: genes predicted for the term from their co-expression with genes already linked to it

Genes (200):
aat-5, abts-3, acy-1, acy-3, aex-3, atgp-1, atln-2, B0198.3, bam-2, bug-1, C02B10.3, C11E4.6, C26D10.6, C29H12.6, camt-1, ccb-1, cdk-14, cdka-1, ceh-18, cest-19, cfi-1, che-12, che-3, ckr-2, clip-1,
cmk-1, cpna-5, ctbp-1, daf-5, deb-1, dep-1, dgk-1, DH11.5, dlk-1, dmsr-1, dnbp-1, dop-5, dyc-1, dyn-1, egl-10, egl-15, egl-19, egl-2, egl-30, egl-44, egl-8, exc-5, exc-7, F10E7.9, F14B8.5,
F21D12.3, F25F8.1, F28E10.1, F32B5.7, F42C5.9, F43B10.1, F54E4.3, feh-1, fln-2, fmil-1, frm-3, gar-2, gar-3, gbb-1, gfrl-1, gid-2, gpa-7, gpcp-1, H01G02.3, H10E21.5, H11E01.3, hda-4, hif-1, hlb-1, hlh-30,
ida-1, ilcr-1, inx-1, jac-1, jip-1, jnk-1, jph-1, K05F1.6, K09F5.6, kcc-2, kin-1, kin-2, kin-29, kin-36, klp-4, lad-2, ldb-1, lec-3, lev-10, lgc-39, lim-9, lin-14, lin-2, lin-59, madd-2,
madd-4, marc-5, mfsd-6, mig-39, mpz-1, mrp-1, ncs-2, ncx-2, nep-11, nep-21, nep-26, nhr-1, nhr-3, nlg-1, nlr-1, nrx-1, nssp-70, olrn-1, pde-1, pde-4, pdfr-1, pef-1, pitp-1, plc-1, plx-2,
ptl-1, ptp-1, ptp-3, qui-1, rbf-1, rgs-6, rhgf-1, rig-3, rpy-1, rrc-1, sad-1, saeg-1, seb-3, sem-4, shn-1, sipa-1, slo-1, slo-2, sma-9, soc-2, spv-1, sup-37, syd-1, syg-1, T12A7.2,
T13H5.1, T23F2.2, T28D6.4, tag-180, tag-278, tax-6, tmc-1, tmem-24, tom-1, tpa-1, trk-1, twk-2, unc-1, unc-10, unc-103, unc-104, unc-13, unc-14, unc-16, unc-18, unc-2, unc-36, unc-41, unc-43, unc-44,
unc-49, unc-53, unc-64, unc-7, unc-70, unc-73, unc-79, unc-80, unc-82, unc-83, unc-9, W03G11.4, W05H12.1, W06H8.6, wdr-62, Y43F8C.3, Y54G2A.26, Y64G10A.7, Y97E10AR.1, zag-1, ZC581.9, zfh-2, ZK265.7, ZK287.1, zoo-1
